Organism: Rattus norvegicus
Source: Rat Genome Database disease ontology annotations
Evidence codes: IEP expression pattern; ISO sequence orthology

Genes annotated directly (41):
- Nfkb1 (nuclear factor kappa B subunit 1): treatment, IEP PMID:27939985
- Sts (steroid sulfatase): ISO from CTD PMID:26220752
- App (amyloid beta precursor protein): IEP PMID:36187787
- Nlrp3 (NLR family, pyrin domain containing 3): treatment, IEP PMID:27939985
- Ahr (aryl hydrocarbon receptor): ISO PMID:34082111
- Atg3 (autophagy related 3): treatment, ISO PMID:36308627
- Ddr1 (discoidin domain receptor tyrosine kinase 1): disease progression, ISO PMID:33173221 | severity, ISO PMID:33173221
- Sqstm1 (sequestosome 1): ISO PMID:31090940 | treatment, ISO PMID:36308627
- Cyp7a1 (cytochrome P450 family 7 subfamily A member 1): treatment, IEP PMID:27939985
- Becn1 (beclin 1): ISO PMID:31090940
- Slc10a1 (solute carrier family 10 member 1): treatment, IEP PMID:27939985
- Nr0b2 (nuclear receptor subfamily 0, group B, member 2): treatment, IEP PMID:27939985
- Lrp1 (LDL receptor related protein 1): IEP PMID:36187787
- Ccl5 (C-C motif chemokine ligand 5): ISO from CTD PMID:12586603 | treatment, IEP PMID:31258651
- Alb (albumin): severity, ISO PMID:29369844
- Agt (angiotensinogen): ISO PMID:17258719
- Atg7 (autophagy related 7): ISO PMID:31090940 | treatment, ISO PMID:36308627
- Sell (selectin L): IEP PMID:9835285 | treatment, ISO PMID:10782906
- Icam1 (intercellular adhesion molecule 1): severity, ISO PMID:1347281
- Col1a1 (collagen type I alpha 1 chain): ISO PMID:1670041
- Akt1 (AKT serine/threonine kinase 1): ISO PMID:28089901
- Sult1e1 (sulfotransferase family 1E member 1): ISO from CTD PMID:26220752
- Tnf (tumor necrosis factor): ISO from CTD PMID:12586603 | treatment, IEP PMID:27939985; IEP PMID:35733194
- Mtor (mechanistic target of rapamycin kinase): ISO PMID:31090940
- Nfkbia (NFKB inhibitor alpha): treatment, IEP PMID:27939985
- Ccl3 (C-C motif chemokine ligand 3): severity, ISO PMID:10446112
- Fgf19 (fibroblast growth factor 19): treatment, IEP PMID:27939985
- Il18 (interleukin 18): severity, ISO PMID:15566508
- Ppara (peroxisome proliferator activated receptor alpha): treatment, IEP PMID:27939985
- Cpt1a (carnitine palmitoyltransferase 1A): treatment, IEP PMID:27939985
- Il13 (interleukin 13): IEP PMID:16698589
- Fas (Fas cell surface death receptor): treatment, IEP PMID:27939985
- Nqo1 (NAD(P)H quinone dehydrogenase 1): ISO PMID:34082111
- Vwf (von Willebrand factor): ISO PMID:25715487; ISO PMID:31077821 | disease progression, ISO PMID:33954832 | severity, ISO PMID:33470708
- Srebf1 (sterol regulatory element binding transcription factor 1): treatment, IEP PMID:27939985
- Nr1h4 (nuclear receptor subfamily 1, group H, member 4): treatment, IEP PMID:27939985
- Mir155 (microRNA 155): ameliorates, ISO PMID:31090940
- Il6 (interleukin 6): treatment, IEP PMID:35733194
- Ccl2 (C-C motif chemokine ligand 2): ISO PMID:21826694; ISO PMID:24429361 | severity, ISO PMID:10446112
- Tlr4 (toll-like receptor 4): treatment, IEP PMID:35733194
- Abcb11 (ATP binding cassette subfamily B member 11): treatment, IEP PMID:27939985

Disease: alcoholic hepatitis
INFLAMMATION of the LIVER due to ALCOHOL ABUSE. It is characterized by NECROSIS of HEPATOCYTES, infiltration by NEUTROPHILS, and deposit of MALLORY BODIES. Depending on its severity, the inflammatory lesion may be reversible or progress to LIVER CIRRHOSIS.
Identifier: DOID:12351
Synonyms: acute alcoholic hepatitis; acute alcoholic liver disease; chronic alcoholic hepatitis
Parent terms: is a alcohol-associated liver disease; is a hepatitis
